# Phencyclidine Abuse

Organism: Homo sapiens
Source: Comparative Toxicogenomics Database

Marker or mechanism genes (7):
- APOL2 (apolipoprotein L2): PMID 17205118
- CALM1 (calmodulin 1): PMID 17205118
- CALM2 (calmodulin 2): PMID 17205118
- CAMK2B (calcium/calmodulin dependent protein kinase II beta): PMID 17205118
- FDFT1 (farnesyl-diphosphate farnesyltransferase 1): PMID 17205118
- GCC1 (GRIP and coiled-coil domain containing 1): PMID 17205118
- SCARB1 (scavenger receptor class B member 1): PMID 17205118

Identifier: MESH:D010623
